# increased susceptibility to otitis media

Organism: Mus musculus
Source: Mouse Genome Informatics, Mammalian Phenotype annotations of single-gene genotypes

greater likelihood of middle ear inflammation, with an accumulation of a thick, mucous-like fluid; usually associated with a viral or bacterial respiratory infection

Genes whose perturbation gives this phenotype (34):
- Bpifa1 (BPI fold containing family A, member 1): Bpifa1<m1Ingm>/Bpifa1<m1Ingm> PMID:25765466
- Cby1 (chibby family member 1, beta catenin antagonist): Cby1<tm1Ktkm>/Cby1<tm1Ktkm> PMID:19364920
- Celsr1 (cadherin, EGF LAG seven-pass G-type receptor 1): Celsr1<ctb-2J>/Celsr1<ctb-2J>; Celsr1<ctb>/Celsr1<ctb>
- Chchd10 (coiled-coil-helix-coiled-coil-helix domain containing 10): Chchd10<em8Lutzy>/Chchd10<+> PMID:30877432
- Chd7 (chromodomain helicase DNA binding protein 7): Chd7<Ome>/Chd7<+> PMID:22539951
- Ctnnb1 (catenin beta 1): Ctnnb1<tm1(Nfkbia)Rsu>/Ctnnb1<+> PMID:11585809
- Dnah5 (dynein, axonemal, heavy chain 5): Dnah5<Tg1Htz>/Dnah5<Tg1Htz> PMID:11912187
- Dpcd (deleted in primary ciliary dyskinesia): Dpcd/Poll<Gt(OST280355)Lex>/Dpcd/Poll<Gt(OST280355)Lex> PMID:21746835
- E2f4 (E2F transcription factor 4): E2f4<tm1Lees>/E2f4<tm1Lees> PMID:10983976
- Enpp1 (ectonucleotide pyrophosphatase/phosphodiesterase 1): Enpp1<asj>/Enpp1<asj> PMID:27959908
- Eya4 (EYA transcriptional coactivator and phosphatase 4): Eya4<tm1Jse>/Eya4<tm1Jse> PMID:18219393
- Fbxo11 (F-box protein 11): Fbxo11<Jf>/Fbxo11<+> PMID:12943368; Fbxo11<Jf>/Fbxo11<+> PMID:17035249; Fbxo11<Jf>/Fbxo11<Mutt> PMID:17035249; 1 more
- Fgfr1 (fibroblast growth factor receptor 1): Fgfr1<Hspy>/Fgfr1<+> PMID:15630379
- Idua (iduronidase, alpha-L): Idua<tm1Efn>/Idua<tm1Efn> PMID:17101178
- Isl1 (ISL1 transcription factor, LIM/homeodomain): Isl1<Drsh>/Isl1<+> PMID:21936904
- Kif27 (kinesin family member 27): Kif27<Gt(OST441915)Lex>/Kif27<Gt(OST441915)Lex> PMID:21746835
- Lmna (lamin A): Lmna<Dhe>/Lmna<+> PMID:22819531
- Mecom (MDS1 and EVI1 complex locus): Mecom<Jbo>/Mecom<+> PMID:17029558; Mecom<Jbo>/Mecom<+> PMID:20057387
- Muc5b (mucin 5, subtype B, tracheobronchial): Muc5b<tm1.2Evns>/Muc5b<tm1.2Evns> PMID:24317696
- Naglu (alpha-N-acetylglucosaminidase (Sanfilippo disease IIIB)): Naglu<tm1Efn>/Naglu<tm1Efn> PMID:17712420
- Nisch (nischarin): Nisch<edsn>/Nisch<edsn> PMID:28806779; Nisch<edsn>/Nisch<V33A> PMID:28806779; Nisch<V33A>/Nisch<V33A> PMID:28806779
- Phex (phosphate regulating endopeptidase homolog, X-linked): Phex<Hyp-Duk>/Y PMID:18289812
- Rdns: Rdns/Rdns<+> PMID:26234751
- Rgsc1547: Rgsc1547/Rgsc1547<+>
- Rpl38 (ribosomal protein L38): Rpl38<Ts>/Rpl38<+> PMID:21062742
- Sall4 (spalt like transcription factor 4): Sall4<tm1Brd>/Sall4<+> PMID:17216607
- Sh3pxd2b (SH3 and PX domains 2B): Sh3pxd2b<nee>/Sh3pxd2b<nee> PMID:19669234
- Stk36 (serine/threonine kinase 36): Stk36<tm1Lex>/Stk36<tm1Lex> PMID:21746835
- Tbx1 (T-box 1): Tbx1<tm1Bem>/Tbx1<+> PMID:15190012
- Tgif1 (TGFB-induced factor homeobox 1): Tgif1<tm1.1Caw>/Tgif1<tm1.1Caw> PMID:23459932
- Trp73 (transformation related protein 73): Trp73<tm1Fmc>/Trp73<tm1Fmc> PMID:10716451
- Ttll1 (tubulin tyrosine ligase-like 1): Ttll1<Gt(OST372941)Lex>/Ttll1<Gt(OST372941)Lex> PMID:20442420
- Ulk4 (unc-51-like kinase 4): Ulk4<tm1Lex>/Ulk4<tm1Lex> PMID:21746835
- Varc: Varc/Varc<+>

Identifier: MP:0001850
Parent terms: is a ear inflammation
